Organism: Xenopus tropicalis
Source: Alliance of Genome Resources disease annotations
Evidence codes: IEA electronic annotation

Associated genes (4):
- cnga3 (cyclic nucleotide gated channel alpha 3): implicated via orthology, IEA based on CNGA3 (Hsa)
- cngb3 (cyclic nucleotide gated channel beta 3): implicated via orthology, IEA based on CNGB3 (Hsa)
- gnat2 (guanine nucleotide binding protein (G protein), alpha transducing activity polypeptide 2): implicated via orthology, IEA based on Gnat2 (Mmu), gnat2 (Dre)
- pde6c (phosphodiesterase 6C): implicated via orthology, IEA based on Pde6c (Mmu)

Further genes annotated to more specific terms (3):
atf6, opn1lw, pde6h

Disease: achromatopsia
A color blindness that is characterized by a congenital cone color vision disorder, the inability to perceive color and to achieve satisfactory visual acuity at high light levels has material basis in autosomal recessive inheritance.
Identifier: DOID:13911
Synonyms: ACHM; monochromatism
Parent terms: is a color blindness
Child terms with annotated genes: blue cone monochromacy (1); achromatopsia 6 (1); achromatopsia 2 (1); achromatopsia 3 (1); achromatopsia 7 (1); achromatopsia 4 (1)
